Organism: Homo sapiens
Source: Harmonizome dataset Pathway Commons Protein-Protein Interactions
Set type: interacting protein
Association: protein-protein associations from low-throughput or high-throughput protein-protein interaction data
Measurement: association by data aggregation

Genes (834):
AARS1 ABCF1 ABI1 ABL1 ABR ACACA ACAP2 ACLY ACOT13 ACSF2 ACTBL2 ACTN4 ACTR3 ADRM1 AFDN AGK AHNAK AIMP2 AKR1C1 ALDH1B1 ALDOA ALYREF ANAPC7 ANKFY1 ANP32B
ANXA1 ANXA2 ANXA6 ANXA9 AP1S1 AP2A1 AP2A2 AP2B1 AP2M1 AP3B1 AP3D1 AP3M1 AP3S1 APOBEC3C APPL2 ARAF ARAP3 ARCN1 ARF6 ARFGEF1 ARFGEF2 ARFRP1 ARHGAP1 ARHGAP17 ARHGAP18
ARHGAP8 ARHGEF1 ARHGEF10L ARHGEF2 ARHGEF26 ARL15 ARL2 ARL5A ARL6IP1 ARL8B ARPC3 ARPC4 ATG3 ATP5F1A ATP5F1B ATP5F1C ATP6V0C ATP6V1A ATP6V1B2 ATP6V1C2 ATP6V1D ATP6V1E1 ATP6V1H ATR BAG2
BAG3 BAG6 BAIAP2 BCAP31 BIN1 BLOC1S1 BLOC1S2 BLOC1S4 BMP2K BNIP1 BROX BZW2 C1QBP CAB39 CACYBP CALM1 CALR CAND1 CAP1 CAPZA1 CAPZB CASK CAST CBX3 CCT2
CCT4 CCT5 CDC23 CDC42 CDC42BPB CDC42BPG CDC42SE2 CDIPT CDK1 CDK11A CDK5 CELF2 CFL1 CHEK1 CHMP6 CHP1 CIB1 CISD2 CKAP5 CLASP2 CLCN7 CLIC2 CLIC5 CLN5 CLNS1A
CLPB CLTA CLTB CLTC CNN2 CNOT1 COG3 COG4 COG5 COMT COPB1 COPB2 COPE COPZ1 CORO1B CORO1C CPLX1 CPNE1 CPSF6 CPSF7 CSNK1D CSNK2A1 CSNK2A2 CSNK2B CTSA
CUX1 DAB2 DCAF11 DCTN2 DDX1 DDX18 DDX47 DDX6 DGKQ DHX15 DHX30 DIAPH1 DIMT1 DLD DNAJB1 DNM1L DOCK1 DOCK5 DOP1B DTNBP1 DUSP3 DYNC1I2 DYNC1LI1 DYNC1LI2 DYNLL1
DYNLRB1 ECPAS ECSIT EEF1B2 EEF2 EFTUD2 EGFR EHD1 EHD4 EIF2S3 EIF3B EIF3F EIF3K EIF4A1 EIF4H EIF5 EIF5B ELAVL1 ELMO3 EMG1 ENO1 EPB41 EPB41L2 EPB41L5 EPHB2
EPN1 EPS15 ERBB3 ERBIN ERGIC1 ERGIC2 ERLIN2 ESYT1 ESYT2 EXOC1 EXOC2 EXOC3 EXOC4 EXOC5 EXOC6 EXOC7 EXOC8 EXPH5 FARSB FAU FDFT1 FEN1 FERMT1 FERMT3 FGD3
FGD4 FIG4 FLII FLNA FLNB FLOT1 FLOT2 FN1 FNBP1L FSCN1 FUS FYN G6PD GADD45GIP1 GALC GALE GAPVD1 GAR1 GART GBA1 GBF1 GDI2 GLRX3 GLUD1 GM2A
GMPS GNA11 GNAI3 GNAQ GOLGA7 GOLIM4 GOLPH3 GOLPH3L GOLT1B GOPC GOSR1 GOSR2 GPRC5A GRTP1 GSK3B GSTK1 GSTO1 GTPBP1 GTPBP4 H1-5 H2AC1 H2AZ2 H2BC11 H2BC12L HADHA
HAUS1 HAUS3 HAX1 HDAC1 HGS HIP1 HIP1R HLA-B HMGA1 HMGB1 HMGB2 HNRNPDL HNRNPF HNRNPH2 HNRNPK HOOK1 HOOK2 HSPA1B HSPA5 HSPG2 HTT IDI1 IGF2BP3 IGF2R ILF3
ILK IMPDH2 INPPL1 IPO4 IPO5 IQGAP1 IRF9 IST1 ITGA4 ITGA5 ITGAV ITGB1 ITPK1 JAK1 KANK2 KARS1 KHDRBS1 KIDINS220 KIF11 KIF15 KIF5B KLC1 KLC2 KLC4 KNTC1
KPNA2 KPNB1 KRT1 KRT10 KRT18 KRT2 KRT31 KRT5 LAMP1 LAMP2 LAMTOR3 LANCL1 LASP1 LCP1 LDHA LDHB LEMD3 LGALS1 LIN7C LRRC59 LSG1 LSM12 LYN MACF1 MAD2L1
MAP1S MAP2K2 MAP2K3 MAP2K4 MAP4 MAPK1 MAPK13 MAPK14 MAPK3 MAPK8 MAPKAPK2 MAPRE1 MCM2 MCM3 MCM6 MDH2 MDN1 MLF2 MOB1B MON2 MOSPD2 MPP1 MRPL13 MRPS23 MRPS28
MRPS34 MRPS6 MRTO4 MSN MTOR MVB12A MVP MYH10 MYH9 MYL12B MYL4 MYL6 MYO6 MYOF NAA15 NAAA NACA NAGLU NAPA NAPG NARS1 NAT10 NCAPG NCBP1 NCSTN
NDUFA2 NDUFA5 NDUFA9 NDUFS3 NDUFV2 NECAP2 NEDD1 NEK6 NEK9 NEU1 NF1 NF2 NHP2 NIBAN2 NKIRAS2 NOP58 NOTCH1 NPM1 NRAS NRF1 NSF NUCLEOLIN NUDC NUP155 NUP205
NUP210 OLA1 OSBP OSBPL11 OSBPL3 OSBPL8 OXSR1 PA2G4 PACSIN2 PAFAH1B2 PAICS PCNA PCTP PCYOX1 PDAP1 PDCD10 PDCD4 PDCD5 PDHB PDIA6 PDLIM5 PDS5A PDS5B PDZD8 PELP1
PFKL PFKP PGAM5 PGK1 PHB1 PHGDH PHLDA2 PHLDA3 PI4KA PICALM PICK1 PIK3R1 PIK3R4 PITPNA PITPNM1 PKM PLA2G4A PLEK2 PLEKHA1 PLEKHF2 PLIN3 PMF1 POLR1C POLR2C PPID
PPM1B PPP1CA PPP2CA PPP2R1A PPP2R1B PPP2R2A PPT1 PRDX3 PRDX6 PRKAA1 PRKAB1 PRKAG1 PRKAR2A PRKCB PRKDC PRMT1 PRMT5 PRPF19 PRPF4 PRPS2 PSAP PSEN1 PSMA2 PSMA5 PSMA6
PSMB1 PSMB2 PSMB3 PSMB5 PSMC6 PSMD11 PSMD13 PSMG1 PSMG2 PTGES3 PTK2 PTK2B PTP4A1 PTPN1 PTPN6 PTPN9 PUF60 QARS QKI RAB10 RAB11B RAB13 RAB18 RAB1A RAB1B
RAB20 RAB21 RAB25 RAB2A RAB35 RAB3GAP2 RAB43 RAB5A RAB5B RAB5C RAB7A RAB8A RAB9A RABL2A RAC1 RAE1 RALA RALB RALY RANBP1 RANGAP1 RAP1A RAP1B RAP1GDS1 RAP2B
RB1 RBBP4 RBM12 RBX1 RCC1 RCC2 REPS1 RHEB RHOA RHOF RHOG RHOT1 RHOT2 RIC8A RIN1 RINT1 RMND1 RNH1 ROCK1 RPA1 RPA2 RPL10A RPL12 RPL13A RPL14
RPL15 RPL21 RPL23A RPL24 RPL27A RPL28 RPL29 RPL31 RPL35 RPL36 RPL4 RPL5 RPL6 RPL7 RPL8 RPLP2 RPN1 RPS10 RPS15 RPS16 RPS23 RPS24 RPS25 RPS26 RPS6KA1
RPS6KA3 RPS6KA4 RPS6KA5 RPS7 RRAS RRAS2 RSU1 RTCB RTRAF RUFY1 RUVBL2 SACM1L SAR1A SCAMP1 SCAMP2 SCAMP3 SCAMP4 SCARB2 SCFD2 SCRIB SCYL1 SDF4 SEC22B SEC23B SEC24C
SEC31A SEC61A1 SEC61B SEC61G SEL1L SELENBP1 SEPTIN10 SEPTIN11 SEPTIN2 SEPTIN7 SEPTIN8 SEPTIN9 SET SF1 SF3A3 SF3B1 SFT2D2 SGK3 SH2D3A SH3BP1 SH3GL2 SH3GLB1 SH3GLB2 SHD SIGMAR1
SIPA1 SKP1 SLC25A1 SLC30A9 SLC3A2 SMAD2 SMAD4 SMAP2 SMC1A SMC3 SMC4 SMCHD1 SNAP23 SNAP29 SNAPIN SND1 SNF8 SNRNP70 SNRPA SNRPB SNRPD3 SNRPE SNTB2 SNU13 SNX1
SNX12 SNX13 SNX14 SNX15 SNX17 SNX2 SNX27 SNX3 SNX4 SNX5 SNX6 SNX7 SNX8 SNX9 SPC25 SPTBN1 SRI SRP14 SRSF1 SRSF3 SRSF9 SSB SSBP1 ST13 STAM
STARD7 STAT1 STAT3 STAT5A STAT5B STAT6 STEAP3 STIP1 STK38 STK39 STOM STOML2 STON2 STX12 STX17 STX18 STX3 STX4 STX5 STX7 STXBP2 STXBP3 SUB1 SUPT5H SYK
SYNCRIP SYNJ2BP TAGLN2 TAOK1 TAOK3 TAP1 TAP2 TARS1 TBC1D1 TBC1D10B TBC1D15 TBC1D17 TBC1D4 TBC1D9B TELO2 TFAM TFRC TGFBRAP1 TGM2 TJP2 TK1 TKT TLN1 TM9SF1 TMED1
TNFAIP8 TNK1 TPM3 TPR TRAP1 TRAPPC3 TRAPPC4 TRAPPC5 TRIM28 TSC1 TSG101 TTC19 TTC9C TTI1 TTLL12 TUBB4B TUBB6 TUBGCP2 TUSC2 TXLNA U2AF1 UBC UBE2L3 UBE2M UBE2N
UNC93B1 URGCP USE1 USO1 USP15 USP39 USP9X VAC14 VAMP3 VAPA VAPB VASP VCL VCP VPS11 VPS16 VPS18 VPS25 VPS26A VPS28 VPS29 VPS33A VPS33B VPS35 VPS36
VPS37B VPS39 VPS45 VPS51 VPS52 VRK1 VTA1 WASH2P WASHC4 WASHC5 WDFY1 WDFY3 WLS XPO1 XPO4 XPO7 XPOT XRCC5 XRCC6 YBX1 YES1 YIF1A YKT6 YTHDF2 YWHAB
YWHAE YWHAG YWHAH YWHAQ YWHAZ ZFPL1 ZW10 ZWILCH ZYX

Gene set: LRBA
LPS-responsive vesicle trafficking, beach and anchor containing. The protein encoded by this gene is a member of the WDL-BEACH-WD (WBW) gene family. Its expression is induced in B cells and macrophages by bacterial lipopolysaccharides (LPS). The encoded protein associates with protein kinase A and may be involved in leading intracellular vesicles to activated receptor complexes, which aids in the secretion and/or membrane deposition of immune effector molecules. Defects in this gene are associated with the disorder common variable immunodeficiency-8 with autoimmunity. Two transcript variants encoding different isoforms have been found for this gene. [provided by RefSeq, Dec 2012] (NCBI Entrez Gene Database, 987)
Link: http://www.ncbi.nlm.nih.gov/gene/987
